Organism: Homo sapiens
Source: HGNC gene groups

Members (4):
TCF7L1, TCF7, LEF1, TCF7L2

Gene group: TCF/LEF transcription factor family
The TCF/LEF family is a group of transcription factors which bind to DNA through a high mobility group domain. They are involved in the Wnt signaling pathway, where they recruit the coactivator beta-catenin to enhancer elements of genes they target. They can also recruit members of the Groucho family of corepressors. References: PMID:24413017, PMID:26214741, PMID:23024173.
Identifier: HGNC group 1549
